contractile ring contraction
Gallus gallus, Gene Ontology annotations

The process of an actomyosin ring getting smaller in diameter.

Identifier: GO:0036213
Synonyms: contractile ring constriction
Parent terms: is a cytokinetic process; part of cytoskeleton-dependent cytokinesis
Aspect: biological process
Evidence codes: IEA electronic annotation

Genes annotated directly (1):
- LUZP1 (leucine zipper protein 1): involved in, IEA
